hemidesmosome assembly
Sus scrofa, Gene Ontology annotations

Assembly of hemidesmosomes, integrin-containing protein complexes that bind to laminin in the basal lamina. Hemidesmosomes form the contact between the basal surface of epithelial cells and the underlying basal lamina.

Identifier: GO:0031581
Parent terms: is a cell-substrate junction assembly
Aspect: biological process
Evidence codes: IEA electronic annotation

Genes annotated directly (3):
- COL17A1 (collagen type XVII alpha 1 chain): involved in, IEA
- ITGB4 (integrin subunit beta 4): involved in, IEA
- LAMC1 (laminin subunit gamma 1): involved in, IEA
